gga-miR-6547-5p
Gallus gallus, miRDB v6.0

Method: targets predicted by MirTarget, scored from 50 to 100; a score above 80 is most likely real

Predicted targets, score 80 to 90 (21):
- ADAM22 (ADAM metallopeptidase domain 22)
- ADARB2 (adenosine deaminase, RNA specific B2 (inactive))
- ATRN (attractin)
- DUOXA2 (dual oxidase maturation factor 2)
- FOLH1 (folate hydrolase 1)
- INTS1 (integrator complex subunit 1)
- ITPKC (inositol-trisphosphate 3-kinase C)
- KCND3 (potassium voltage-gated channel subfamily D member 3)
- MAP6D1 (MAP6 domain containing 1)
- NHLH1 (nescient helix-loop-helix 1)
- NLGN1 (neuroligin 1)
- PCDH10 (protocadherin 10)
- PHF13 (PHD finger protein 13)
- PROK2 (prokineticin 2)
- PTPN12 (protein tyrosine phosphatase, non-receptor type 12)
- SHISA9 (shisa family member 9)
- SLC35B4 (solute carrier family 35 member B4)
- SLC7A14 (solute carrier family 7 member 14)
- STAT1 (signal transducer and activator of transcription 1)
- TLR21 (toll like receptor 21)
- ZFYVE28A (zinc finger FYVE-type containing 28A)

Predicted targets, score 90 to 100 (12):
- RTN4RL1 (reticulon 4 receptor like 1)
- ITGBL1 (integrin subunit beta like 1)
- GRAMD3 (GRAM domain containing 3)
- SPECC1 (sperm antigen with calponin homology and coiled-coil domains 1)
- EXOC6B (exocyst complex component 6B)
- SDF2 (stromal cell derived factor 2)
- RXRA (retinoid X receptor alpha)
- LOC430433 (proto-oncogene Mas-like)
- CRTAM (cytotoxic and regulatory T-cell molecule)
- PIPOX (pipecolic acid and sarcosine oxidase)
- TM2D1 (TM2 domain containing 1)
- ZNF628 (zinc finger protein 628)

Transcript models since retired from RefSeq, score 80 or more (23):
- XM_015280826
- XM_015293501
- XM_004949690
- XM_015298878
- XM_015280825
- XM_015286063
- XM_015291654
- XM_015280413
- XM_015286017
- XM_015291652
- XM_015283993
- XM_015298359
- XM_015280827
- XM_015291656
- XM_015280412
- XM_015291653
- XM_015298876
- XM_015295787
- XM_420892
- XM_015298875
- XM_015291658
- XM_015291659
- XM_015298877
